Phenotype: Focal autonomic seizure
Species: Homo sapiens
Database: Human Phenotype Ontology gene annotations
Description: An autonomic seizure is a type of focal non-motor seizure characterized by alteration of autonomic nervous system function as the initial semiological feature.
Identifier: HP:0011154
Synonyms: Focal autonomic seizures
Parent terms: is a Focal non-motor seizure
Child terms with annotated genes: Focal autonomic seizure with epigastric sensation/nausea/vomiting/other gastrointestinal phenomena (4); Focal aware autonomic seizure (1); Focal impaired awareness autonomic seizure (5); Focal autonomic seizure with palpitations/tachycardia/bradycardia/asystole (4)

Genes with this phenotype in their diseases (7):
- KCNQ2 (potassium voltage-gated channel subfamily Q member 2): Self-limited neonatal epilepsy (ORPHA:1949, frequent)
- KCNQ3 (potassium voltage-gated channel subfamily Q member 3): Self-limited neonatal epilepsy (ORPHA:1949, frequent)
- KCNT1 (potassium sodium-activated channel subfamily T member 1): developmental and epileptic encephalopathy, 14 (OMIM:614959, 5/12)
- KICS2 (KICSTOR subunit 2): autosomal recessive intellectual developmental disorder 83 (OMIM:621100, 2/2)
- LGI1 (leucine rich glioma inactivated 1): Epilepsy with auditory features (ORPHA:101046, occasional)
- MICAL1 (microtubule associated monooxygenase, calponin and LIM domain containing 1): Epilepsy with auditory features (ORPHA:101046, occasional)
- RELN (reelin): Epilepsy with auditory features (ORPHA:101046, occasional)

Further genes annotated to more specific terms (4):
- GAL (galanin and GMAP prepropeptide)
- SCN8A (sodium voltage-gated channel alpha subunit 8)
- SCN2A (sodium voltage-gated channel alpha subunit 2)
- PRRT2 (proline rich transmembrane protein 2)
